WP2118 Arrhythmogenic right ventricular cardiomyopathy
Homo sapiens, miEAA, miRWalk Pathways mature

microRNAs (111):
- hsa-let-7a-5p
- hsa-let-7b-5p
- hsa-let-7c-5p
- hsa-let-7d-5p
- hsa-let-7e-5p
- hsa-let-7f-5p
- hsa-miR-1-3p
- hsa-miR-100-5p
- hsa-miR-103a-3p
- hsa-miR-10a-5p
- hsa-miR-10b-5p
- hsa-miR-1180-3p
- hsa-miR-1226-3p
- hsa-miR-1227-3p
- hsa-miR-1229-3p
- hsa-miR-124-3p
- hsa-miR-125b-5p
- hsa-miR-1295a
- hsa-miR-1303
- hsa-miR-1307-3p
- hsa-miR-133a-3p
- hsa-miR-138-5p
- hsa-miR-141-3p
- hsa-miR-142-3p
- hsa-miR-145-5p
- hsa-miR-148b-3p
- hsa-miR-149-5p
- hsa-miR-155-5p
- hsa-miR-15b-5p
- hsa-miR-16-5p
- hsa-miR-17-5p
- hsa-miR-182-5p
- hsa-miR-183-5p
- hsa-miR-185-5p
- hsa-miR-186-5p
- hsa-miR-18a-3p
- hsa-miR-192-5p
- hsa-miR-193b-3p
- hsa-miR-194-5p
- hsa-miR-196a-5p
- hsa-miR-196b-5p
- hsa-miR-197-3p
- hsa-miR-19b-1-5p
- hsa-miR-200a-3p
- hsa-miR-200b-3p
- hsa-miR-200c-3p
- hsa-miR-204-5p
- hsa-miR-206
- hsa-miR-21-5p
- hsa-miR-214-3p
- hsa-miR-215-5p
- hsa-miR-218-5p
- hsa-miR-221-3p
- hsa-miR-222-3p
- hsa-miR-23a-3p
- hsa-miR-23b-3p
- hsa-miR-24-3p
- hsa-miR-25-3p
- hsa-miR-26a-5p
- hsa-miR-26b-5p
- hsa-miR-27b-5p
- hsa-miR-296-3p
- hsa-miR-29a-3p
- hsa-miR-30a-5p
- hsa-miR-30c-5p
- hsa-mir-31
- hsa-miR-31-5p
- hsa-miR-3176
- hsa-miR-32-5p
- hsa-miR-320a-3p
- hsa-miR-324-3p
- hsa-miR-324-5p
- hsa-miR-326
- hsa-miR-331-3p
- hsa-miR-335-5p
- hsa-miR-339-5p
- hsa-miR-340-5p
- hsa-miR-342-3p
- hsa-miR-34a-5p
- hsa-miR-361-5p
- hsa-miR-375-3p
- hsa-miR-378a-3p
- hsa-miR-378a-5p
- hsa-miR-423-5p
- hsa-miR-429
- hsa-miR-455-3p
- hsa-miR-484
- hsa-miR-532-3p
- hsa-miR-590-3p
- hsa-miR-615-3p
- hsa-miR-644a
- hsa-miR-652-3p
- hsa-miR-671-5p
- hsa-miR-7-5p
- hsa-miR-744-5p
- hsa-miR-769-3p
- hsa-miR-769-5p
- hsa-miR-877-3p
- hsa-miR-877-5p
- hsa-miR-9-3p
- hsa-miR-9-5p
- hsa-miR-92a-3p
- hsa-miR-92b-3p
- hsa-miR-92b-5p
- hsa-miR-93-3p
- hsa-miR-93-5p
- hsa-miR-935
- hsa-miR-96-5p
- hsa-miR-98-5p
- hsa-miR-99b-3p
- hsa-miR-99b-5p
